# low-affinity sodium:dicarboxylate symporter activity

Organism: Homo sapiens
Source: Gene Ontology annotations
Aspect: molecular function
Evidence codes: TAS traceable author statement

Enables the transfer of a solute or solutes from one side of a membrane to the other according to the reaction: dicarboxylate(out) + Na+(out) = dicarboxylate(in) + Na+(in). In low-affinity transport the transporter is able to bind the solute only if it is present at very high concentrations.

Genes annotated directly (1):
- SLC13A2 (solute carrier family 13 member 2): enables, TAS PMID:8967342; TAS

Identifier: GO:0015361
Synonyms: low affinity sodium:dicarboxylate symporter activity
Parent terms: is a sodium:dicarboxylate symporter activity
